Organism: Rattus norvegicus
Source: miEAA, GO Annotations indirect mature

microRNAs (1):
rno-miR-181a-5p

microRNA set: AMPA glutamate receptor complex (GO:0032281)
